Organism: Homo sapiens
Source: MSigDB 2026.2.Hs, GO biological process

Members (37):
STOM, PPIB, JUN, IGF2R, TFAP4, RRP1B, CTDP1, SMARCA4, CHD1, CFL1, CDK9, TAF11, PIK3C3, ZNF502, CCNT1, CAV2, TBC1D20, SMARCB1, EEF1A1, YTHDC2, SP1, ZDHHC8, PAIP1, CSF1R, EP300,
VAPB, APOE, HPN, NUCKS1, ZFYVE1, ZDHHC9, ZDHHC20, VAPA, ZNF639, PC, LEF1, SNW1

Gene list: GOBP_HOST_MEDIATED_ACTIVATION_OF_VIRAL_PROCESS
host-mediated activation of viral process
Exact source: GO:0044794
